Compound: ecopipam
Species: Homo sapiens
Database: Probes & Drugs

Targets (8):
- ALOX15 (arachidonate 15-lipoxygenase): biochemical pActivity 4.6
- DRD1 (dopamine receptor D1): modulator, antagonist; biochemical pActivity 8.3; cellular pActivity 8.87; drug target
- DRD2 (dopamine receptor D2): biochemical pActivity 5.96; cellular pActivity 6.01
- DRD4 (dopamine receptor D4): biochemical pActivity 5.26; cellular pActivity 5.26
- DRD5 (dopamine receptor D5): antagonist; biochemical pActivity 8.3; cellular pActivity 8.7
- MAPK1 (mitogen-activated protein kinase 1): biochemical pActivity 5.4
- NR1I2 (nuclear receptor subfamily 1 group I member 2): biochemical pActivity 5.2; cellular pActivity 5.15
- TSHR (thyroid stimulating hormone receptor): biochemical pActivity 4.8
